grh (grainy head)
Drosophila melanogaster, TFLink, small- and large-scale evidence

Targets (3202):
1, 14-3-3epsilon, 3, 312, 5-HT2-RB, 5-HT2A, a, a10, a6, Aats-gly-RB, aay, ab, Abcd3, Abd-B, Abl, Abp1, ac, Ac78C, Ac78C-RA, ACC, Ace, achi, Ack, Acn, Acph-1,
Acsl, Acsl-RA, Act42A, Act5C, Actbeta, Actn, Ada2a, Adar, ADD1, Adf1, Adi1, Adk3, adp, Aef1, aft, ago, AGO1, Agpat1, Agpat2, Agpat4, Agps, Ak3, akirin, al, Aldh-III,
Aldh-III-RE, Aldh-III-RI, Alg11, Alg3, Alg9, Alh, Alh-RI, Alhambra, alien, AlkB, Alms1a, Alp1, Alp12, alph, alph-RE, alpha-Est10, alpha-Man-IIb, Alr, Amph, Amun, ana, ana1, ana2, ana3, Ank,
Ankle2, anon-WO0172774.138, Anp, Anp32a, Ant2, aop, AOX4, ap, Apc2, Apc2-RA, aPKC, app, Appl, Aprt, apt, apt-RB, Apt1, ara, Arf1, ArfGAP1, Arfrp1, Argk1, Argk2, ArgRS, ari-1,
Arl2, Arl4, arm, Arp1, Arp2, Arpc1, Art1, aru, aru-RA, arx, Asap, Asator, Asciz, AsnRS, AsnS, ASPP, AspRS, AspRS-m, asrij, ast, Asx, ATbp, Atet, Atf-2, Atg1,
Atg12, Atg13, Atg16, Atg18a, Atg2, Atg5, Atg6, atl, ato, atos, ATP7, ATP8B, Atpalpha, ATPCL, ATPsynB, ATPsynbeta, ATPsynD, ATPsynF, Atu, Atx2, Atxn7, aurA, aux, ave, Awh,
Axn, B-H2, B4, B52, bab2, babo, babos, Baldspot, ball, Bap170, Bap55, Bap60, barc, bark, bbg, bbg-RC, bc10, Bcat, bcd, BcDNA, BcDNA.GH04637, BcDNA.GH05582, BcDNA.GH08773, BcDNA.GH08789, BcDNA:LD21794,
BCL7-like, bcn92, bdg, bdwf, BEAF-32, BEAF-32-RA, beat-Vb, bel, bero, Bet3, beta-PheRS, betaGlu, betaTub56D, betaTub97EF, bi, bib, bic, BicC, Bicra, bif, bigmax, bin3, bip2-RA, Bka, Blimp-1,
blo, blot, blot-RB, blot-RC, blp, blw, bmm, bocks, BOD1, boi, boi-RD, bol, bonsai, Boot, BORCS6, bou, bowl, br, brat, Brd8, Brf, brk, bru-2-RE, bru2, brun,
BRWD3, brwl, bs, BtbVII, Btk, btsz, BubR1, bug, bun, bves, Bx, Bx42, by, byn, bys, C15, C1GalTA, C3G, C901, ca, Ca-alpha1D, cac, cactin, cad, Cad74A,
Cad86C, Cad96Ca, Cad99C, CadN, Cadps, Caf1-180, Caf1-180-RB, Caf1-55, CAH2, CAH3, CalpA, CaMKII, Cap-H2, Cap-H2-RB, Cap-RA, Caper, Capr, capricious-like, caps, capt, capu, CASK, Catsup, caup, CBP,
Cbp20, cbt, Ccdc114, CCHa1-R, Ccm3, CCT2, CCT7, CCT8, Cdc2rk, cdc2rk-RA, Cdc37, Cdc50, cdi, cdi-RA, Cdk1l, CDK2AP1, Cdk4, Cdk7, Cdk9, ced-6, CenB1A, cenB1A-RB, Cep135, Cf2, CG10005,
CG10011, CG10026, CG10057, CG10077, CG10098, CG10209, CG10211, CG10237, CG10237-RC, CG1024, CG10249-RJ, CG10283, CG10283-RB, CG10284, CG10340, CG10344, CG10344-RA, CG10345, CG10345-RA, CG10347, CG10348, CG10373-RA, CG10413, CG10418, CG10445,
CG10462, CG10479, CG10543, CG10543-RC, CG10550, CG10550-RB, CG10555, CG10570, CG10581, CG10702, CG10702-RC, CG1074, CG10802, CG10803, CG10804, CG10809, CG10866, CG10874, CG10874-RB, CG10898, CG10903, CG10904, CG10914, CG10936, CG10973,
CG11030, CG11049-RE, CG1105, CG11069, CG11076, CG11089, CG11122, CG11123, CG11136-RA, CG11180, CG11180-RA, CG11198-RA, CG11200, CG11247, CG11267, CG11271, CG11309, CG11353, CG11357, CG11360, CG11367, CG11396, CG11398, CG11403, CG11409,
CG11413, CG11417, CG11444, CG1146, CG11474, CG11560, CG11560-RA, CG11597, CG11597-RA, CG11608, CG11608-RA, CG11638, CG11638-RA, CG11686, CG11700, CG11737, CG11776-RA, CG11779, CG11779-RA, CG11779-RB, CG11790, CG11825, CG11839, CG11839-RA, CG11842,
CG11844-RB, CG11859-RA, CG11873-RA, CG11927, CG11951, CG11951-RA, CG11964, CG11975, CG11980, CG12010, CG12010-RB, CG12016, CG12075, CG12077-RA, CG12081, CG12093, CG12112, CG12118, CG12128, CG12128-RA, CG12129, CG12155, CG12159, CG12159-RA, CG12194,
CG12213, CG12213-RB, CG12214-RB, CG12268, CG12316, CG1236, CG12379, CG12402, CG12520, CG12581, CG12581-RA, CG12617, CG12617-RA, CG12643, CG12676-RA, CG12702, CG12708, CG1271, CG12713, CG12725, CG12769, CG12769-RB, CG12773, CG12783, CG12814,
CG12828, CG12828-RA, CG12896, CG12920, CG12935, CG12947, CG12947-RB, CG12948, CG12984, CG12984-RA, CG12991, CG12994, CG13005, CG13016, CG13018, CG13024, CG13050, CG13050-RA, CG13064, CG13064-RA, CG13083, CG13083-RB, CG13085, CG13086, CG13087-RA,
CG13116, CG13151, CG13151-RA, CG13300, CG13339, CG13339-RA, CG13366-RB, CG13377, CG13427, CG13501, CG13506, CG13531, CG13562, CG1360, CG13622, CG13623, CG13630, CG13631, CG13654, CG13667, CG13667-RB, CG13676, CG1368, CG13689, CG13737,
CG13742, CG13751, CG13775, CG13775-RA, CG13800-RA, CG13801, CG13805, CG13806, CG13841, CG13875, CG13886, CG13894, CG13895, CG13896, CG13907, CG13912, CG13917, CG13921, CG13921-RC, CG13928, CG13949, CG13996, CG1407, CG14074, CG14102,
CG14102-RA, CG14109, CG14200, CG14200-RA, CG14207, CG14207-RA, CG14210, CG14223, CG14235-RA, CG14257, CG14270, CG14275, CG14282, CG14285, CG14301, CG14314, CG14351-RA, CG14353-RA, CG1440, CG14414, CG14431, CG14439, CG14439-RA, CG14442, CG14442-RA,
CG14450, CG14450-RA, CG14478, CG14502, CG14511, CG14561, CG14567, CG14608-RC, CG14641, CG14646, CG14656-RA, CG14668, CG14696, CG14696-RA, CG14755-RA, CG14760, CG14762, CG14762-RA, CG14795, CG14796-RA, CG14810, CG14830, CG14830-RA, CG14903, CG14926,
CG14926-RA, CG14929-RA, CG14965, CG14971, CG14995, CG14995-RC, CG14995-RD, CG15080, CG15083, CG15098, CG15107, CG15111, CG15118, CG15130, CG15152, CG15160, CG15211, CG15250-RA, CG15269, CG15269-RA, CG15279, CG15282, CG15317, CG15343, CG15356,
CG15356-RA, CG15362, CG15375, CG15387, CG15387-RA, CG15445, CG15465, CG15609-RE, CG15646, CG15646-RA, CG15653, CG15653-RA, CG15673, CG15673-RC, CG15706, CG15708, CG15744-RA, CG15747, CG15771, CG15814, CG15822, CG15879, CG15890, CG15891-RA, CG15892,
CG15905, CG15905-RA, CG1607, CG1628, CG1632, CG1636, CG1663, CG16700, CG1671, CG16711, CG16721, CG16736, CG16736-RA, CG16751, CG16786, CG16804, CG16824, CG16833-RB, CG16936-RA, CG17002, CG17019, CG1703, CG17032, CG17068, CG17078,
CG17121, CG17167, CG17207, CG17219, CG17266, CG17287, CG17288, CG17292, CG17364, CG17370-RC, CG1750, CG17544, CG17562, CG17574, CG17597, CG17636, CG17636-RA, CG17646, CG17646-RA, CG17648, CG17707, CG17712, CG17734, CG17734-RB, CG17735-RB,
CG17786, CG17838-RE, CG17838-RF, CG18048, CG1806, CG18088, CG1809, CG1812, CG18136-RA, CG18190, CG18190-RB, CG18213, CG18213-RB, CG18259, CG1847, CG18549, CG18596, CG18622, CG18659, CG18659-RA, CG18662, CG18731, CG18731-RA, CG18815-RA, CG1888,
CG1909, CG1910, CG1943, CG1951, CG1965, CG1971, CG1998, CG2004, CG2017, CG2059, CG2076, CG2100, CG2124, CG2126, CG2147, CG2162, CG2186, CG2225, CG2246, CG2247, CG2519, CG2663, CG2701, CG2747, CG2765,
CG2807, CG2841, CG2852, CG2887, CG2889, CG2924, CG2961, CG2991, CG2993, CG30015, CG30016, CG3008, CG30089, CG3009, CG30105, CG30109, CG30122, CG30122-RB, CG30156, CG30279, CG30323, CG30349, CG3036, CG3037, CG30373,
CG3038, CG30389, CG30427, CG30427-RC, CG30440, CG30472, CG30472-RA, CG3065, CG3097, CG31028-RC, CG31033-RB, CG31033-RE, CG31041, CG31041-RA, CG31075, CG31098, CG31100, CG31121, CG31122, CG31123, CG31125, CG31149-RA, CG31188, CG3119, CG31195,
CG31211, CG31230, CG31232, CG31251, CG31313, CG31360, CG31381, CG31381-RA, CG31516, CG31522, CG31522-RD, CG31524, CG31524-RA, CG3163, CG31637, CG31638, CG3164, CG3165, CG31650, CG31678, CG31688, CG31710, CG31729, CG31763-RA, CG31789,
CG31798, CG31800, CG31808-RC, CG31869, CG31886, CG31922, CG31928, CG31937, CG31937-RA, CG31976-RA, CG3198, CG31997, CG31999, CG32017, CG32022, CG32043-RC, CG32054, CG32054-RA, CG32066, CG32095, CG32107, CG32107-RA, CG32133-RA, CG32141-RA, CG32243,
CG32280, CG32302-RA, CG32306-RD, CG32318, CG32369, CG32447, CG32458-RA, CG32521-RA, CG3253, CG32541-RA, CG32554, CG32700, CG32705, CG32708, CG32708-RA, CG32717-RA, CG32767, CG32767-RB, CG3277, CG32782-RC, CG32812, CG32832, CG32982, CG3309, CG33155,
CG33199, CG33203, CG33232-RA, CG3328, CG33453, CG33474, CG33474-RA, CG3349, CG33555-RA, CG3364, CG33679, CG33679-RA, CG33691-RB, CG33792, CG33932, CG33939, CG33941, CG33960-RB, CG33977-RA, CG33978, CG33978-RA, CG33981, CG33995, CG34007, CG34038,
CG34038-RB, CG34039-RA, CG34133, CG34140, CG34150, CG34164, CG34165, CG34192-RA, CG34201, CG34213, CG34213-RA, CG34220, CG34313, CG34318-RA, CG34339-RB, CG34347, CG34348, CG34352-RA, CG34398, CG34398-RA, CG34415-RC, CG34417, CG34451, CG3448, CG3548,
CG3566, CG3588, CG3625, CG3626, CG3630, CG3651, CG3655, CG3702, CG3703, CG3732, CG3740, CG3744, CG3777, CG3788, CG3815, CG3829, CG3847, CG3862, CG3880, CG3902, CG4000, CG40006, CG4020, CG4022, CG4037,
CG4049, CG4074, CG4080, CG4119, CG41452-RA, CG41520, CG41520-RB, CG4186, CG4194, CG4210, CG42233, CG42233-RB, CG42238, CG42238-RA, CG42260, CG42260-RA, CG42269, CG42272, CG4230, CG42306, CG42327, CG42336, CG42353, CG42354, CG42360,
CG42361, CG42361-RA, CG42388-RF, CG42389-RG, CG4239, CG42488, CG42502, CG42507, CG42542, CG42564, CG42613, CG42663, CG42663-RB, CG42680, CG42693, CG42747, CG42748, CG42788, CG42806-RB, CG4281, CG4293, CG43052, CG43062-RA, CG43092, CG43093,
CG43113, CG43116, CG43121, CG43121-RA, CG4313, CG43163, CG4318, CG43192, CG43229, CG4324, CG4332, CG43386, CG4360, CG43658, CG43693, CG43709, CG43736, CG4374, CG43759, CG43783, CG43980, CG44085, CG44174, CG44245, CG44253,
CG44286, CG4440, CG44438, CG4452, CG44569, CG44774, CG44838, CG4496, CG45049, CG45084, CG45087, CG45092, CG45099, CG45100, CG45218, CG4537, CG4554, CG45544, CG4558, CG4576, CG4598, CG4610, CG4615, CG46244, CG46311,
CG46312, CG4676, CG4707, CG4820, CG4826, CG4853, CG4887, CG4896, CG4927, CG4949, CG4970, CG4972, CG4991, CG5001, CG5004, CG5013, CG5112, CG5114, CG5116, CG5126, CG5131, CG5151, CG5160, CG5174, CG5180,
CG5191, CG5199, CG5214, CG5273, CG5290, CG5339, CG5346, CG5445, CG5478, CG5500, CG5510, CG5555, CG5569, CG5664, CG5715, CG5731, CG5742, CG5757, CG5800, CG5808, CG5822, CG5828, CG5880, CG5885, CG5921,
CG5946, CG5953, CG5973, CG6005, CG6006, CG6015, CG6026, CG6040, CG6044, CG6118, CG6168, CG6204, CG6216, CG6231, CG6280, CG6294, CG6299, CG6325, CG6421, CG6429, CG6443, CG6465, CG6470, CG6511, CG6614,
CG6654, CG6656, CG6664, CG6695, CG6749, CG6761, CG6785, CG6788, CG6805, CG6843, CG6923, CG6928, CG6937, CG6959, CG6994, CG7029, CG7031, CG7071, CG7102, CG7115, CG7133, CG7156, CG7166, CG7168, CG7201,
CG7236, CG7272, CG7294, CG7296, CG7326, CG7369, CG7377, CG7394, CG7484, CG7488, CG7560, CG7564, CG7600, CG7632, CG7646, CG7668, CG7675, CG7692, CG7702, CG7724, CG7728, CG7744, CG7745, CG7772, CG7778,
CG7849, CG7871, CG7878, CG7896, CG7903, CG7920, CG7943, CG7966, CG7987, CG8001, CG8003, CG8034, CG8043, CG8079, CG8097, CG8149, CG8176, CG8192, CG8197, CG8229, CG8249, CG8289, CG8312, CG8319, CG8323,
CG8388, CG8389, CG8405, CG8420, CG8468, CG8478, CG8516, CG8547, CG8578, CG8600, CG8613, CG8642, CG8654, CG8679, CG8778, CG8810, CG8841, CG8927, CG8929, CG8950, CG9030, CG9044, CG9083, CG9084, CG9095,
CG9114, CG9121, CG9135, CG9147, CG9150, CG9175, CG9184, CG9215, CG9216, CG9265, CG9328, CG9331, CG9338, CG9346, CG9372, CG9399, CG9400, CG9406, CG9427, CG9480, CG9485, CG9578, CG9581, CG9628, CG9636,
CG9641, CG9663, CG9689, CG9691, CG9692, CG9698, CG9737, CG9784, CG9795, CG9798, CG9812, CG9815, CG9896, CG9921, CG9932, CG9945, CG9948, CG9988, CG9992, Charon, chas, chb, Chc, Chchd2, CheA56a,
cher, CHES-1-like, CHES-1-like-RA, CHES-1-like-RB, Chi, chic, chif, chk, chm, chm-RA, chn, CHOp24, Chrac-16, chrb, Cht10, Cht11, Cht2, Cht8, ci, CIAPIN1, cib, cindr, Cirl, Cisd2, ck,
ckd, CkIalpha, CkIIalpha-i1, CkIIbeta, ckn, ClC-c, CLIP-190, Cln7, cm, Cnb, cnc, cnk, Coa8, Cog2, comm, comm2, Cont, conv, Coop, Coq5, Coq7, Coq9, cora, corto, Cox17,
COX6B, COX7A, COX7AL2, COX7B, COX7C, cpa, cpb, Cpes, cpo, Cpr, Cpr23B, Cpr31A, Cpr49Ah, Cpr57A, Cpr65Aw, Cpr78Cb, Cpsf160, Cpsf5, cranky, CRAT, CrebA, CrebB, Creld, Crk, croc,
crp, Cse1, CSN6, CSN8, CT19744, CtBP, ctp, ctrip, CtsB, CtsK1, CtsL1, cue, Cul1, Cul2, Cul3, Cul4, Cul5, cv, CycE, CycG, CycT, Cyp1, Cyp301a1, Cyp4p1, cyst,
cysu, D, D1, D2hgdh, DAAM, Dab, dac, dan, danr, dap, Dap160, dar1, Daxx, dbeta3GnT, dbo, Dbp45A, dC1GalT6, Dci, DCP2, DCTN6-p27, Ddc, Deaf1, Debcl, Decay, Der-1,
Der-2, Desat1, Dfd, Dg, dgo, dgt1, Dh44, Dhpr, dia, Diap1, Diap2, Dic1, did, Diedel, dikar, DIP2, Dip2-RA, Dis3, Dis3-RA, disco-r, dj-1beta, Dlg5, Dlip2, Dlip3, Dll,
dlp, dnt, Doa, Doc1, Doc2, Doc3, dock, Dolk, Dora, dos, Dp, dp-RC, Dp1, dp22, DPCoAC, Dph4, Dpit47, Dpm2, Dpm3, dpn, dpp, dpr16, dpr20, dpr3, dpr3-RA,
dpr6, dpy, Dpy-30L1, Dr, Dredd, drm, drn, dro6-RA, Droj2, Drp1, Drsl6, ds, Dscam1, dsh, Dsp1, dsx-c73A, Dtg, DUBAI, Duox, dup, Dus3, dve, Dyb, Dyb-RC, dyl,
Dyrk2, Dyrk3, Dys, dysf, E(spl)m2-BFM, E(spl)m3-HLH, E(spl)m4-BFM, E(spl)m7-HLH, E(spl)malpha-BFM, E(spl)mbeta-HLH, E(spl)mdelta-HLH, E(var)3-9, E2f1, E5, eag, eas, east, east-RB, Eb1, Eb1-RA, Eb1-RF, ec, ecd, ect, ect-RA,
ed, ed-RA, EDTP, eEF1alpha1, eEF1gamma, eEF2, eff, eg, Egfr, Egfrap, egl, Eh, Ehbp1, eIF1A, eIF2alpha, eIF2gamma, eIF3a, eIF3b, eIF3c, eIF3l, eIF4A, eIF4E1, eIF4E6, eIF4G1, eIF5,
eIF6, Eip63E, Eip74EF, elav, elB, Elba2, elm, EloB, Elovl7, Elp6, emc, EMC3, EMC7, emp, ems, en, enc, EndoGI, Eno, Ent1, Eogt, Epac, Epg5, Ephrin, eRF1,
ergic53, ERp60, ERR, esg, esn, Esp, Ets21C, Ets98B, ewg, ex, exd, exex, exu, ey, eya, eyg, eyg-RA, f, fab1, Fadd, faf, fal, Fam92, fand, fas,
fas-RA, Fas1, FASN1, Fatp1, Fatp2, Fatp3, fax, fbl, Fbw5, Fbxl7, fd102C, fd96Ca, fd96Cb, Fem-1, FER, Fer2LCH, Fhos, Fibp, Fili, Fili-RC, Fim, Fim-RC, Fim-RD, Fit1, Fit2,
Fkbp14, fkh, fl(2)d, flfl, fln, Flo2, flw, flz, fng, fog, foi, fok, for, FoxK, foxo, fra, fra-RA, FRG1, fs(1)h, fs(1)K10, fs(1)Yb, ft, ftz, ftz-f1, Fum1,
Fur1, Fur2, fus, fw, fwe, fz, fz2, fz3, G9a, Gadd45, galla-1, Galphas, gammaCOP, Gapdh1, garz, Gasp, GatC, Gbeta13F, GC1, GckIII, gcm, GCS2beta, Gef26-RC, GEFmeso, geko,
gem, geminin, Gfat1, Gfat2, gft-RB, Ggamma1, ghi, GILT1, Gint3, Girdin, gish, Glg1, Gli, GlnRS, GluProRS, GluRS-m, Glut1, Glut4EF, Glyat, Glycogenin-RB, Glyp, GlyRS, Glys, Gmd, GNBP1,
GNBP2, GNBP3, Gnpat, Gnpnat, Gnptab, Gorab, Got2, Got2-RA, Gp150, Gp150-RC, Gpat4, Graf, grau, grh, grim, grn, grnd, gro, grp, grsm, Grx5, gsb, gsb-n, Gsc, GstD1,
GstE11, GstE12, GstE14, GstO1, GstO3, GstS1, GstT4, GstZ1, GstZ2, gukh, gw, Gyg, gzl, H15, H2.0, Hacd1, Hacl, haf, haf-RA, Hat1, Hayan, hbn, Hcf, Hcs, HDAC3,
HDAC4, HDAC4-RB, HDAC6, HDAC6-RB, heca, hdm, hebe, Hel25E, HemK2, heph, her, Herc4, Hers, Hexo1, hfw, HGTX, hh, hid, Hil, HIP, HIP-R, Hip1, His2Av, His4:CG31611, HisCl1,
HisRS, Hk, Hmr, Hmt4-20, Hmu, Hmu-RA, Hnf4, homer, homer-RB, hook, hop, HP4, HP6, Hph, hppy, HPS4, Hr3, Hr78, Hrb27C, Hrb87F, Hrd3, hrg, Hs6st, Hsc70-3, Hsc70-4,
Hsdl2, Hsepi, Hsp110, Hsp22, Hsp23, Hsp67Ba, Hsp67Bc, Hsp68, Hsp70Aa, Hsp70Ab, Hsp70Ba, Hsp70Bbb, Hsp83, HSPC300, htk, hts, hui, HUWE1, hwt, hyd, Hydr1, hyx, Ibf1, Ibf2, Ice2,
ich, ics, Idh, Idh-RC, Idh3b, IFT43, IFT57, Ih, Ih-RF, Ih-RH, IKKbeta, IKKepsilon, imd, ImpE3, ImpL1, ImpL1-RA, in, inaE, inc, ind, Indy, Ing3, Ino80, InR, insc,
insv, IntS8, Inx2, Inx3, IP3K1, IP3K1-RA, Ip6k, IPIP, Ir68a, Ir76a, ire-1-RC, Ire1, IRSp53, isoQC, Iswi, Itgbn, ITP, itpl1, itpl2, jagn, janA, janB, jar, jbug, Jhbp12,
Jhbp4, Jhbp6, Jhbp7, JhI-21, jigr1, jing, JMJD6, jog-RB, Jon65Ai, Jra, jumu, jvl, Jwa, JYalpha, KaiR1D, Kank, Kap-alpha3, Kap3, kappaTry, Kat60, katanin-60-RA, kay, Kaz-m1, KdelR, Kdm3,
Kdm4B, kek4, kek5, ken, kermit, key, kibra, Kif3C, kis, kis-RA, kis-RC, klar, Klc, Klp10A, Klp67A, kn, kni, knk, knrl, koi, koi-RA, koko, koko-RF, KP78a, KP78b,
Kpc1, Kr-h1, Krn, ksh, kst, kto, Ku80, kug, Kul, kuz, Kyat, kz, L, l(1)10Bb, l(1)G0020, l(1)G0320, l(2)34Fc, l(2)34Fd, l(2)k01209, l(2)k09848, l(2)k10201, l(2)not2, l(3)04053, l(3)73Ah, l(3)80Fj,
l(3)82Fd-RB, l(3)82Fd-RG, l(3)82Fd-RJ, l(3)82Fd-RM, l(3)82Fd-RN, l(3)82Fd-RQ, l(3)neo38, l(3)psg2, La, La2, lab, Lac, lace, Lam, LamC, LanA, LanB2, Lap1, Lar, larp, Larp4B, Larp7, lawc, lbe, lbl,
Lcp65Ad, ldd, lds, Leash, lectin-22C, levy, Lhr, lig, lili, lilli, Lim1, LIMK1, lin-52, link, Lint-O, Liprin-alpha, Liprin-beta, Lis-1, Listericin, Lk6, Lnk, lobo, loco, lola, lolal,
loqs, lost, LPCAT, Lpin, Lpt, lqf, Lrr47, Lrrk, Lrt, Lsd-2, Lsm12a, lush, lute, M6, Madm, MAGE, Magi, mago, MagR, magu, mahe, mam, MAN1, Map205, mars,
mas, mask, mats, mav, mbc, mbc-RA, mbf1, mbl, Mcm5, Mcm6, MCTS1, MCU, Mdh2, Mdr49, mdy, me31B, MED25, MED26, MED27, MED7, MED8, mEFG1, Megf8, mei-38, mei-9,
mei-P26, Meics, melt, Meltrin, Men-b, MESK2, MESR4, MESR4-RB, Met, MetRS, Mettl4, mey, Mfap1, Mfe2, MFS14, MFS15, MFS3, Mgat1, Mgat2, mge, mgl, mGluR, Mhcl, mi, mib1,
mib2, MICAL-like, MICU3, mid, mIF2, Miga, milt, miple2, Mipp1, Mipp2, Miro, Mitofilin, mkg-p, Mkk4, Mkp, mlt, Mmp1, Mmp1-RC, Mmp1-RD, Mmp2, Mms19, mnb, MnM, Mnr, Mnt,
Mob2, Mob4, Moca-cyp, modSP, Moe, mof, moi, Mov10, Mpc1, Mppe, mRF1, MRG15, MrgBP, mri, mRpL10, mRpL17, mRpL18, mRpL2, mRpL2-RA, mRpL3, mRpL32, mRpL33, mRpL34, mRpL35, mRpL4,
mRpL41, mRpL42, mRpL47, mRpL49, mRpL53, mRpL54, mRpS17, mRpS21, mRpS24, mRpS26, mRpS33, mrt, Mrtf, Mrtf-RC, msi, msi-RB, msl-1, msn, Msp300, Msr-110, Msr-110-RC, MsR2, Mst85C, MTA1-like, Mtch,
mtd, mtgo, mth, mthl2, mthl5, mthl9, Mtmr6, MTPAP, mtSSB, mu2, mud, Mur2B, mura, mura-RC, muskelin, mute, Muted, Mvb12, Mvd, Mvl, mxc, mxc-RA, mxt, Myb, Myc,
myd, Myd88, myo, Myo10A, Myo61F, MYPT-75D, mys, N, Naa30A, Naa40, Naa60, nab, Nab2, NaCP60E, Nak, NaPi-III, Naprt, NAT1, Nca, Ncc69, ncd, nclb, ncm, ND-15, ND-49,
ND-75, ND-ASHI, ND-B14.5A, ND-B8, ND-MLRQ, ND-SGDH, Ndae1, Ndf, Ndfip, NdufA3, nebu, nec, Nedd4, nej, Nek2, Nelf-A, NELF-B, Nemp, neo, Nep1, nero, net, neur, Nf-YA, Nf-YB,
NFAT, NijA, NimC3, NimC4, NiPp1, Nipped-A, Nipsnap, NKAIN, Nle, Nlp, Nmda1, nmo, Nmt, noc, nocte, Non1, Non2, nonA-l, Nop17l, Nop56, Nop60B, norpA, Nost, Np, Npc1a,
Npc2a, Nph, Npl4, Nprl3, Nrd1, Nrg, nrm-RA, nrm-RB, Nrt, nrv2, Nrx-IV, Ns2, Ns3, NSD, Nse4, nsl1, Ntan1, Ntf-2, NTPase, nub, nuf, nuf-RB, numb, Nup153, Nup205,
Nup35, Nup358, Nup50, Nup58, Nup98-96, nw, Nxf3, nxf4, oaf, Oatp30B, Oatp30B-RC, Obp56a, Obp56d, Obp57d, Obp83g, Obp93a, Obp99b, Obp99d, obst-B, obst-E, oc, Oda, odd, Odj, Oga,
Ogdh, ogre, olf413, omd, ome, opa, Optix, or, Or67a, Or7a, Orai, orb2, Orc5, ORF1, Orp8, osa, Oscillin, Oseg2, Oseg4, Oseg5, osi, Osi12, Osi17, Osi24, Osi3,
Osi7, osp, OstDelta, Ote, otk, otk2, out, ovm, oys, p24-1, p53, P58IPK, P5CDh1, p8, pAbp, pad, Pak, pan, Panx, papi, PAPLA1, Papss, Papss-RD, par-1, par-6,
Parg, Pask, Pat1, Patr-1, Patronin, Pax, Pax-RF, pb, Pc, Pcif1, Pde11, pdgy, Pdk1, pdm3, Pdp, pds5, Pdss2, PDZ-GEF, peb, Pef, pen-2, Pep, Pepck, Pepck2, pes,
Pex1, Pex11c, Pex2, Pex23, Pez, Pez-RA, Pfdn1, Pfrx, Pfrx-RA, Pgant1, pgant10, Pgant4, Pgant7, PGAP1, PGAP3, PGAP5, Pgk, Pglym78, Pgm2a, PGRP-LC, PGRP-LE, ph-d, ph-d-RB, ph-p, PH4alphaEFB,
PH4alphaMP, Phb1, Phk-3, PhKgamma, PhKgamma-RA, PI31, Pi3K68D, Pi3K92E, pic, PICK1, pico, Pif1, Pif1A, Pif1B, PIG-C, PIG-L, PIG-N, PIG-V, pinta, pio, pippin, Pisd, pit, pita, pix,
pk, Pka-C3, Pka-R2, pkaap, Pkc98E, PKD, Plap, ple, PlexA, plexA-RB, PlexB, Plp, plum, plx, PMCA, pnr, pnt, PNUTS, pod1, DNApol-epsilon, DNApol-epsilon-RA, PolA1, PolE1, PolE4, PolG2, Polr1D, Polr2C,
Polr2D, Polr2H, PolZ1, Pomp, pon, Pop2, Pop4, POSH, pot, Poxn, Pp1alpha-96A, Pp2A-29B, PP2A-B'-RC, PP2A-B'-RK, Pp2C1, Pp4-19C, Ppa, Ppcs, PpD3, Pph13, ppk12, Ppox, PPP4R2r, prage, Prat,
prd1, pre-lola-G, pre-mod(mdg4)-B, pre-mod(mdg4)-G, pre-mod(mdg4)-H, pre-mod(mdg4)-I, pre-mod(mdg4)-J, pre-mod(mdg4)-K, pre-mod(mdg4)-L, pre-mod(mdg4)-P, pre-mod(mdg4)-T, pre-mod(mdg4)-Z, Prestin, Prestin-RA, prg, Prim2, Prip, PRL-1, Prosalpha6, Prosalpha7, Prosbeta1, Prosbeta5, Prtl99C, prtp, Prx6b,
Prx6c, ps, ps-RK, Psa, Psa-RA, Psa-RC, Psc, Psf1, Psf3, psh, psidin, psq, Pten, pths, Ptip, Ptp61F, Ptp69D, Ptpa, Ptpa-RA, Ptpmeg, PTPMT1, Ptr, Ptth, puc, pug,
Pur-alpha, Pvf3, Pvr, Pvr-RA, Pvr-RF, pwn, pwn-RA, pyd, pyd-RJ, Pym, qkr58E-3, qless, Qsox1, Qsox2, r, Rab10, Rab14, Rab19, Rab2, Rab23, Rab26, Rab27, Rab30, Rab35, Rab39,
Rab40, Rab5, Rab7, Rab8, Rab8-RA, Rabex-5, RabGGTa, RabX1, Rac2, Raf, Rala, RanBPM, Rap1, RapGAP1, ras, Ras85D, raskol, rau, Ravus, raw, rb, Rb97D, Rbbp5, Rbf, Rca1,
Rcc1, Rcd2, Rchy1, rdgBbeta, RecQ5, RecQ5-RB, ReepB, ref(2)P, REG, Rel, Remo, retinin, retn, rg, Rga, Rh5, Rhau, rho, RhoGAP19D, RhoGAP1A, RhoGAP68F, RhoGEF2, RhoGEF2-RD, RhoGEF3, RhoL,
Rhp, rib, RIC-3, Rim2, RIOK2, Ripalpha, Rlb1, Rm62, Rme-8, Rme-8-RA, rn, RN-tre, RNF220, rngo, Rnp4F, RnpS1, ro, robl, robls54B, robo-RB, robo1, Rok, rols, row, RPA3,
rpk, rpk-RA, RpL10Ab, RpL13A, RpL15, RpL18A, RpL23, RpL26, RpL32, RpL34a, RpL36A, RpL37-1, RpL40, RpL41, RpL7, RpL7-like, RpL8, Rpn1, Rpn10, Rpn12, Rpn13, Rpn2, Rpn5, Rpn6, Rpp20,
Rpp25, rpr, RpS10b, RpS13, RpS15, RpS15Aa, RpS19a, RpS19b, RpS2, RpS24, RpS25, RpS26, RpS28a, RpS28b, RpS29, RpS30, RpS3A, RpS5a, RpS6, RpS7, Rpt3, Rrp42, Rrp5, Rs1, Rsod,
Rsph4a, rt, RtcB, rtet, Rtf1, RtGEF, Rtnl1, Rtnl1-RD, Rtnl2, rumi, rump, run, rut, rux, Rx, RYBP, RyR, S, S6kII, Sac1, Saf-B, sala, salm, Sam-S, Samuel,
sano, Sans, Sap-r, Sap130, Sap47, Sar1, Sarm, sas, Sas-6, saturn, sau, sax, sax-RA, sax-RB, sbb, Sbf, sbr, sc, scb, SCCRO3, SCCRO4, sced, Scgalpha, Scm, scny,
ScpX, Scr, scra, scrib, scro, Scsalpha1, Scsalpha2, scu, sd, Sdc, sdk, Sdr, sds22, sdt, sdt-RB, sea, Sec15, Sec16, Sec23, sec24-RA, Sec24AB, Sec3, Sec61alpha, Sec61beta, Sec8,
Secp43, sel, Sema1a, Sema1b, Sema2a, Sema2b, Sema5c, sens, seq, Ser, SERCA, Serinc, serp, sesB, Sesn, Set, Set2, sev, SF2, Sf3b1, Sf3b2, Sf3b3, Sfxn1-3, sgll, Sgsh,
SH3PX1, sha, sha-RA, Shc, shep, shi, Shmt, shn, shn-RC, shop, shot, Shrm, shtd, sick, Sik3, Sin3A, sip3, Sirt2, Sirt4, Sirt7, siz, skd, Skel, SkpA, sktl,
Slbp, Slc45-1, slgA, Slh, sli, slif, SLIRP2, slmb, slmo, slo, SLO2, sloth2, slp2, Slu7, slv, sm, SmB, SMC1, SMC3, SMC6, SmD1, SmD2, SmD3, SmE, smid,
Smn, smo, smp-30, SMSr, Smurf, Smyd5, SmydA-2, sn, snama, Snap24, Snapin, snf, SNF4Agamma, sno, Snp, snRNP-U1-C, sns, sns-RA, snu, Snx27, Snx6, so, sob, Socs16D, Socs16D-RA,
sofe, sog, Son, sordd1, Sou, Sox102F, Sox14, Sox15, Sox21b, SoxN, Sp1, SP1173, sp3, Sp7, spas, Spase22-23, Spase25, Spc25, spdi, Spec2, spen, Spg7, spi, Spindly, Spn,
spn-F, Spn-RA, Spn100A, Spn28Db, Spn28Dc, Spn42Da, Spn42De, spok, spoon, SppL, Spps, SPR, sprt, Sps1, Sps2, spt4, Spt7, spz3, Sqor, squ, sqz, sr, Src64B, Srg3, Srp14,
Srp14-RB, Srp68, SRPK, SRPK-RA, SRPK-RB, SRPK-RC, SrpRbeta, Srrm1, Sry-alpha, Sry-beta, Sry-delta, ss, Ssb-c31a, ssp2, ssp3, sstn, Ssu72, Stacl, stai, stai-RB, stan, Stat92E, stg, sti, Sting,
Stt3A, Stt3B, STUB1, stv, stw, stwl, stx, Su(dx), Su(fu), Su(H), su(sable), Su(var)2-10, Su(var)2-10-RG, Su(var)2-10-RI, Su(var)2-HP2, Su(var)205, Su(var)3-7, Su(var)3-9, su(w[a]), Su(z)2, Sumo, sut1, sv, Svil, svp,
sw, Swt1, Syb, Sym, Syn2, Syn2-RE, Syp, Syt12, Syt14, Syx13, Syx17, Syx18, Syx6, Syx7, Syx8, T48, tacc, tacc-RA, tacc-RE, TAF1B, TAF1C-like, Taf3, Taf4, Taf8, Taf9,
Tango14, Tango2, Tango6, tank, tant, tara, tay, Taz, Tdg, Tdrd3, Teh1, tei, tej, Ten-a, Tep2, TER94, Tet, tey, TfAP-2, Tfb1, tfc, TfIIFalpha, Tgi, Tgs1, Tgt,
THADA, Thd1-RA, thoc6, Thor, thw, Tie, Tim8, Tina-1, tio, Tip60, Tis11, tko, tkv, tkv-RA, tkv-RC, Tl, tld, Tlk, tlk-RC, tll, Tm1, TM9SF3, Tmem214, tmod, tmod-RA,
tmod-RC, TMS1-RA, Tmtc3, tna, tna-RB, Tnpo-SR, toc, toc-RF, toe, tok, Toll-7, Toll-9, Toll-9-RA, Tollo, Tom, Tom7, Tomosyn, Top1, Top2, Topors, tou, toy, TP53INP, Tpc1, Tpr2,
Tpst, Tpt, TRAM, Trap1, Trax, Trax-RB, Trc8, Treh, Trf4-1, trh, Trim9, Trl, Trmt6, Trmt61, trn, trn-RA, Trp1, Trp1-RB, Trpgamma, TrpRS, TrpRS-m, trsn, trus, trx, Try29F,
Tsen54, Tsf3, tsl, Tsp, Tsp39D, Tsp42Ea, Tsp42Ed, Tsp42Ee, Tsp42Ef, Tsp74F, Tsr1, Ttc19, tth, ttk, TTLL4A, TTLL4B, TTLL5, tud, Tudor-SN, tun, tup, tutl, tw, TwdlG, tweek,
twz, tx, tyf, tyn, U2A, U4-U6-60K, Ubc2, Ubc6, Ubc7, UbcE2M, Ube3a, Ubi-p5E, ubl, Ubqn, Ubr1, Ubx, udd, Ude, Ufc1, Ufd1, Ufl1, Ugt317A1, Ugt36A1, Ugt37C1, Ugt37c1-RA,
Ugt50B3, uif, unc, unc-13, unc-13-RB, unc-13-RC, uno, unpg, upd1, upd2, Upf1, upSET, UQCR-14, UQCR-Q, ush, usp, Usp1, Usp10, Usp12-46, Usp14, Usp16-45, Usp2, Usp30, Usp32, Usp5,
Usp7, Utx, uzip, Vamp7, Vap33, vari, vari-RB, Vdup1, veil, vfl-RB, Vha100-2, Vha13, Vha55, VhaAC45, VhaSFD, vib, vig2, vimar, vir-1, Vlet, Vm32E, Vps13D, Vps15, Vps16A, Vps33B,
Vps36, Vps39, Vps4, Vps45, vri, vsg, Vti1b, vvl, w, wac, wake, wap, wapl, wb, wb-RB, wbl, wcy, wda, wde, Wdr37, Wdr59, Wdr82, Wdr92, wech, wg,
wge, wgn, wit, wkd, wmd, wnd, Wnk, Wnt5, wol, wor, wrd, wrm2, Wsck, wts, wun, WUN-like, wun2, x16, Xbp1, XNP, XRCC1, Xrcc2, Xrp1, yellow-b, yellow-e2,
yellow-e2-RA, yellow-f2, yellow-h, Yip1d1, yki, Ykt6, YME1L, Ythdc1, z, Zasp52, Zdhhc8, zen, zfh2, Zfrp8, Zfrp8-RA, zip, Zip48C, Zip89B, Zip99C, zld, Zmynd10, Zmynd8, Zn72D, ZnT49B, Zwilch
